Organism: Bos taurus
Source: Gene Ontology annotations
Aspect: cellular component
Evidence codes: IBA biological aspect of ancestor; IEA electronic annotation

Genes annotated directly (1):
- PCNA (proliferating cell nuclear antigen): part of, IBA; IEA

GO term: PCNA complex
A protein complex composed of three identical PCNA monomers, each comprising two similar domains, which are joined in a head-to-tail arrangement to form a homotrimer. Forms a ring-like structure in solution, with a central hole sufficiently large to accommodate the double helix of DNA. Originally characterized as a DNA sliding clamp for replicative DNA polymerases and as an essential component of the replisome, and has also been shown to be involved in other processes including Okazaki fragment processing, DNA repair, translesion DNA synthesis, DNA methylation, chromatin remodeling and cell cycle regulation.
Identifier: GO:0043626
Synonyms: PCNA homotrimer; proliferating cell nuclear antigen complex
Parent terms: is a DNA polymerase processivity factor complex; is a nuclear protein-containing complex
